collagen binding
Drosophila melanogaster, Gene Ontology annotations

Binding to collagen, a group of fibrous proteins of very high tensile strength that form the main component of connective tissue in animals. Collagen is highly enriched in glycine (some regions are 33% glycine) and proline, occurring predominantly as 3-hydroxyproline (about 20%).

Identifier: GO:0005518
Parent terms: is a protein-containing complex binding
Aspect: molecular function
Evidence codes: IBA biological aspect of ancestor; IDA direct assay; ISS sequence or structural similarity

Genes annotated directly (5):
- smal (smoke alarm): enables, ISS
- sog (short gastrulation): enables, IDA PMID:22733779
- dpp (decapentaplegic): enables, IDA PMID:22733779
- Ddr (Discoidin domain receptor): enables, IBA
- tld (tolloid): enables, IDA PMID:25642644
